gamma-aminobutyric acid:proton antiporter activity
Drosophila melanogaster, Gene Ontology annotations

Enables the transfer of a solute or solutes from one side of a membrane to the other according to the reaction: 4-aminobutanoate(out) + H+(in) = 4-aminobutanoate(in) + H+(out).

Identifier: GO:0140800
Parent terms: is a proton transmembrane transporter activity; is a gamma-aminobutyric acid transmembrane transporter activity; is a secondary active monocarboxylate transmembrane transporter activity; is a amino acid:monoatomic cation antiporter activity
Aspect: molecular function
Evidence codes: ISS sequence or structural similarity

Genes annotated directly (2):
- mah (mahogany): enables, ISS
- VGAT (Vesicular GABA Transporter): enables, ISS
